Gene set: PMC3294420 F2
Species: Homo sapiens
Database: Enrichr library PFOCR Pathways 2023
Study: PMC3294420
Set type: genes read from a pathway figure of a published paper
Resource: https://pfocr.wikipathways.org/

Genes (9):
CD36 CS ATF6 LPA AKT2 IRS1 IRS2 LPL TLR4
